cataracts
Homo sapiens, Harmonizome dataset GeneRIF Biological Term Annotations

Partial or complete opacity of the crystalline lens of one or both eyes that decreases visual acuity and eventually results in blindness. Some cataracts appear in infancy or in childhood, but most develop in older individuals. (Sternberg Diagnostic Surgical Pathology, 3rd ed.). Partial or complete opacity of the crystalline lens of one or both eyes that decreases visual acuity and eventually results in blindness. Some cataracts appear in infancy or in childhood, but most develop in older individuals. (Sternberg Diagnostic Surgical Pathology, 3rd ed.)|Partial or complete opacity on or in the lens or capsule of one or both eyes, impairing vision or causing blindness. The many kinds of cataract are classified by their morphology (size, shape, location) or etiology (cause and time of occurrence). (Dorland, 27th ed) (Experimental Factor Ontology, EFO_0001059)

Set type: biological term
Association: gene-biological term associations from literature-supported statements describing functions of genes
Measurement: association by literature curation

Genes (45):
ALDH1A1, KRT14, GSTM1, CRYBA1, SERPINE1, CRYGS, CRYBB2, HSF4, GCNT2, CRYGB, CRYGC, GALK1, CRYBB3, AKR1B1, BFSP1, LIM2, ADAM9, PITX3, TBC1D20, MIRLET7B, LTBP1, GJA3, CRYGD, FTO, FAR1,
PAX6, CTDP1, EZR, LCA5, IFNGR1, GSTT1, MYH9, XDH, CRYAA, MSRB1, CRYAB, BEST1, KEAP1, CLPB, JAM3, EPHA2, MIP, GJA8, CYP27A1, FYCO1
